cytochrome complex assembly
Homo sapiens, Harmonizome dataset GO Biological Process Annotations 2023

The aggregation, arrangement and bonding together of a cytochrome complex. A cytochrome complex is a protein complex in which at least one of the proteins is a cytochrome, i.e. a heme-containing protein involved in catalysis of redox reactions. (Gene Ontology, GO_0017004)

Link: http://amigo.geneontology.org/amigo/term/GO_0017004
Set type: biological process
Association: gene-biological process associations from curated gene annotations
Measurement: association by literature curation

Genes (8):
- COA6 (cytochrome c oxidase assembly factor 6)
- COX10 (cytochrome c oxidase assembly factor heme A:farnesyltransferase COX10)
- COX15 (cytochrome c oxidase assembly factor COX15)
- COX18 (cytochrome c oxidase assembly factor COX18)
- CYBA (cytochrome b-245 alpha chain)
- HCCS (holocytochrome c synthase)
- SLC25A46 (solute carrier family 25 member 46)
- SURF1 (SURF1 cytochrome c oxidase assembly factor)
